diabetes mellitus (part 1 of 2)
Mus musculus, Alliance of Genome Resources disease annotations

A glucose metabolism disease that is characterized by chronic hyperglycaemia with disturbances of carbohydrate, fat and protein metabolism resulting from defects in insulin secretion, insulin action, or both.

Identifier: DOID:9351
Synonyms: diabetes
Parent terms: is a endocrine system disease; is a glucose metabolism disease
Child terms with annotated genes: Donohue syndrome (1); maturity-onset diabetes of the young (18); microcephaly, epilepsy, and diabetes syndrome (2); thiamine-responsive megaloblastic anemia syndrome (3); pancreatic hypoplasia-diabetes-congenital heart disease syndrome (1); Woodhouse-Sakati syndrome (1); gestational diabetes (62); prediabetes syndrome (16); neonatal diabetes mellitus (8); Diabetes Complications (249); type 2 diabetes mellitus (606); type 1 diabetes mellitus (197)
Further genes annotated only to more specific terms: 452
Evidence codes: IEA electronic annotation; TAS traceable author statement

Associated genes (640):
- Hras: marker via orthology, IEA based on Hras (Rno)
- Glcci1: marker via orthology, IEA based on Glcci1 (Rno)
- H6pd: implicated via orthology, IEA based on H6pd (Rno)
- Hbb-bs: implicated via orthology, IEA based on Hbb-b1 (Rno); IEA based on HBB (Hsa) | marker via orthology, IEA based on Hbb-bt (Rno)
- Spp1: implicated via orthology, IEA based on Spp1 (Rno)
- Lct: implicated via orthology, IEA based on Lct (Rno)
- Atp5f1a: marker via orthology, IEA based on Atp5f1a (Rno)
- Fads1: marker via orthology, IEA based on Fads1 (Rno)
- Sis: marker via orthology, IEA based on Si (Rno)
- Apoe: marker via orthology, IEA based on Apoe (Rno) | implicated via orthology, IEA based on APOE (Hsa)
- Aacs (acetoacetyl-CoA synthetase): implicated via orthology, IEA based on Aacs (Rno)
- Cad: marker via orthology, IEA based on Cad (Rno)
- Gpx1 (glutathione peroxidase 1): marker via orthology, IEA based on Gpx1 (Rno)
- Cnr1 (cannabinoid receptor 1): marker via orthology, IEA based on Cnr1 (Rno)
- Bdnf: marker via orthology, IEA based on Bdnf (Rno)
- Acsl3: marker via orthology, IEA based on Acsl3 (Rno)
- Slc1a3 (solute carrier family 1 (glial high affinity glutamate transporter), member 3): marker via orthology, IEA based on Slc1a3 (Rno)
- Pik3r1: marker via orthology, IEA based on Pik3r1 (Rno)
- Smpd1: implicated via orthology, IEA based on Smpd1 (Rno)
- Irs1: marker via orthology, IEA based on Irs1 (Rno)
- Cyp2e1 (cytochrome P450, family 2, subfamily e, polypeptide 1): marker via orthology, IEA based on Cyp2e1 (Rno)
- Hadh: marker via orthology, IEA based on Hadh (Rno)
- Nr0b2: marker via orthology, IEA based on Nr0b2 (Rno)
- Pck1: implicated via orthology, IEA based on Pck1 (Rno)
- Ngf: marker via orthology, IEA based on Ngf (Rno)
- Il1b: marker via orthology, IEA based on Il1b (Rno)
- Adrb3: marker via orthology, IEA based on Adrb3 (Rno)
- Ramp2: marker via orthology, IEA based on Ramp2 (Rno)
- Gm1330 (predicted gene 1330): marker via orthology, IEA based on Andpro (Rno)
- Twnk: marker via orthology, IEA based on Twnk (Rno)
- Th: marker via orthology, IEA based on Th (Rno)
- Lrp1: implicated via orthology, IEA based on Lrp1 (Rno)
- Ep300: implicated via orthology, IEA based on Ep300 (Rno)
- Prkaa2: marker via orthology, IEA based on Prkaa2 (Rno)
- Uprt: marker via orthology, IEA based on Uprt (Rno)
- Stat3: marker via orthology, IEA based on Stat3 (Rno)
- Casr: marker via orthology, IEA based on Casr (Rno)
- Otc: marker via orthology, IEA based on Otc (Rno)
- Txnip: marker via orthology, IEA based on Txnip (Rno)
- Bdkrb1: marker via orthology, IEA based on Bdkrb1 (Rno)
- Uck2: marker via orthology, IEA based on Uck2 (Rno)
- Reg1: implicated via orthology, IEA based on Reg1a (Rno)
- Bglap: marker via orthology, IEA based on Bglap (Rno)
- Hmgcs1: marker via orthology, IEA based on Hmgcs1 (Rno)
- Nos1: implicated via orthology, IEA based on Nos1 (Rno)
- Cbr1b: marker via orthology, IEA based on Cbr1 (Rno)
- Capn10: marker via orthology, IEA based on Capn10 (Rno)
- Insrr: implicated via orthology, IEA based on InR (Dme), daf-2 (Cel)
- Ntrk1: marker via orthology, IEA based on Ntrk1 (Rno)
- Hbb-b2: implicated via orthology, IEA based on HBB (Hsa); IEA based on Hbb-b1 (Rno)
- Psmb9: marker via orthology, IEA based on Psmb9 (Rno)
- Klk1b16: marker via orthology, IEA based on Klk1 (Rno)
- Cyp2c37: implicated via orthology, IEA based on CYP2C9 (Hsa)
- Cyp2c29: implicated via orthology, IEA based on CYP2C9 (Hsa)
- Prkci: marker via orthology, IEA based on Prkci (Rno)
- Ercc1: marker via orthology, IEA based on Ercc1 (Rno)
- Map2k3: marker via orthology, IEA based on Map2k3 (Rno)
- Map2k6 (mitogen-activated protein kinase kinase 6): marker via orthology, IEA based on Map2k6 (Rno)
- Mbp: implicated via orthology, IEA based on Mbp (Rno)
- Bckdhb: marker via orthology, IEA based on Bckdhb (Rno)
- Lep (leptin): implicated via orthology, IEA based on Lep (Rno)
- Fn1: marker via orthology, IEA based on FN1 (Hsa), Fn1 (Rno)
- Hey1: marker via orthology, IEA based on Hey1 (Rno)
- Klk1b9: marker via orthology, IEA based on Klk1 (Rno)
- Arpc3: marker via orthology, IEA based on ARPC3 (Hsa)
- Cyp2b10: marker via orthology, IEA based on Cyp2b1 (Rno)
- Gstm2: implicated via orthology, IEA based on GSTM1 (Hsa)
- Npy (neuropeptide Y): marker via orthology, IEA based on Npy (Rno)
- Ndufs3: marker via orthology, IEA based on Ndufs3 (Rno)
- Pcsk2: marker via orthology, IEA based on Pcsk2 (Rno)
- Mtor (mechanistic target of rapamycin kinase): implicated via orthology, IEA based on MTOR (Hsa), Mtor (Rno)
- Pygm: implicated via orthology, IEA based on Pygm (Rno)
- Ggt1: marker via orthology, IEA based on GGT1 (Hsa), Ggt1 (Rno)
- Adipor2: implicated via orthology, IEA based on Adipor2 (Rno)
- Entpd1: marker via orthology, IEA based on Entpd1 (Rno)
- Vim: marker via orthology, IEA based on VIM (Hsa)
- Agtr2: marker via orthology, IEA based on Agtr2 (Rno)
- Mapt: implicated via orthology, IEA based on Mapt (Rno)
- Khk: marker via orthology, IEA based on Khk (Rno)
- Apob: marker via orthology, IEA based on APOB (Hsa), Apob (Rno)
- Acp5: marker via orthology, IEA based on Acp5 (Rno)
- Scnn1a: marker via orthology, IEA based on Scnn1a (Rno)
- Npc1l1: marker via orthology, IEA based on Npc1l1 (Rno)
- Hmgb1: marker via orthology, IEA based on Hmgb1 (Rno)
- Plcb3: marker via orthology, IEA based on Plcb3 (Rno)
- Hnrnpk: implicated via orthology, IEA based on Hnrnpk (Rno)
- Fgf21: marker via orthology, IEA based on Fgf21 (Rno)
- Tnfrsf1b: implicated via orthology, IEA based on TNFRSF1B (Hsa)
- Gpr22: marker via orthology, IEA based on Gpr22 (Rno)
- Mir29a: marker via orthology, IEA based on MIR29A (Hsa)
- Prom1: implicated via orthology, IEA based on Prom1 (Rno)
- Gfpt1: marker via orthology, IEA based on Gfpt1 (Rno)
- Bcl2: marker via orthology, IEA based on Bcl2 (Rno)
- Akt1: marker via orthology, IEA based on Akt1 (Rno)
- Tnfsf10: marker via orthology, IEA based on Tnfsf10 (Rno) | implicated via orthology, IEA based on TNFSF10 (Hsa)
- Igfbp5: marker via orthology, IEA based on Igfbp5 (Rno)
- Anxa1: marker via orthology, IEA based on Anxa1 (Rno)
- Cald1: marker via orthology, IEA based on Cald1 (Rno)
- Gapdh: marker via orthology, IEA based on Gapdh (Rno)
- Met: marker via orthology, IEA based on Met (Rno)
- Casp8: marker via orthology, IEA based on Casp8 (Rno)
- Ednra: implicated via orthology, IEA based on Ednra (Rno)
- Becn1: marker via orthology, IEA based on Becn1 (Rno)
- Ide: marker via orthology, IEA based on Ide (Rno)
- Hfe: implicated via orthology, IEA based on HFE (Hsa)
- Gcg: marker via orthology, IEA based on Gcg (Rno)
- Wfs1: implicated via orthology, IEA based on WFS1 (Hsa); IEA based on Wfs1 (Rno)
- Scp2: marker via orthology, IEA based on Scp2 (Rno)
- Carhsp1: marker via orthology, IEA based on Carhsp1 (Rno)
- Hnrnpa2b1: marker via orthology, IEA based on Hnrnpa2b1 (Rno)
- Dut: implicated via orthology, IEA based on DUT (Hsa)
- Aoc1: marker via orthology, IEA based on Aoc1 (Rno)
- Pnpla2: implicated via orthology, IEA based on atgl-1 (Cel)
- Tsc2: marker via orthology, IEA based on Tsc2 (Rno)
- Rpe65: marker via orthology, IEA based on Rpe65 (Rno)
- Ugt2b1: marker via orthology, IEA based on Ugt2b1 (Rno)
- Ccn2: marker via orthology, IEA based on Ccn2 (Rno)
- Ccr5: marker via orthology, IEA based on Ccr5 (Rno)
- Igf1r: marker via orthology, IEA based on IGF1R (Hsa), Igf1r (Rno) | implicated via orthology, IEA based on InR (Dme), daf-2 (Cel)
- Hdac1: marker via orthology, IEA based on Hdac1 (Rno)
- Foxo4: implicated via orthology, IEA based on daf-16 (Cel)
- Irs2: marker via orthology, IEA based on Irs2 (Rno)
- Abcc2 (ATP-binding cassette, sub-family C member 2): marker via orthology, IEA based on Abcc2 (Rno)
- F11r: marker via orthology, IEA based on F11r (Rno)
- Fasl: marker via orthology, IEA based on Faslg (Rno)
- Ppard: marker via orthology, IEA based on Ppard (Rno)
- Hbb-bt: marker via orthology, IEA based on Hbb-bt (Rno) | implicated via orthology, IEA based on HBB (Hsa); IEA based on Hbb-b1 (Rno)
- Ache: marker via orthology, IEA based on Ache (Rno)
- Phka1: implicated via orthology, IEA based on Phka1 (Rno)
- Bmpr2: marker via orthology, IEA based on Bmpr2 (Rno)
- Gabbr1: marker via orthology, IEA based on Gabbr1 (Rno)
- Mt2: marker via orthology, IEA based on Mt2 (Rno)
- Ace2: marker via orthology, IEA based on Ace2 (Rno)
- Cs: marker via orthology, IEA based on Cs (Rno)
- Gnmt: marker via orthology, IEA based on Gnmt (Rno)
- Abcg2: marker via orthology, IEA based on Abcg2 (Rno)
- Rhoa: implicated via orthology, IEA based on Rhoa (Rno)
- Esr1: marker via orthology, IEA based on Esr1 (Rno)
- Srebf1: marker via orthology, IEA based on Srebf1 (Rno)
- Ntrk3: marker via orthology, IEA based on Ntrk3 (Rno)
- Igfbp4: marker via orthology, IEA based on Igfbp4 (Rno)
- Hbb-bh2: implicated via orthology, IEA based on HBB (Hsa)
- Ccnb1: marker via orthology, IEA based on Ccnb1 (Rno)
- Kcnmb1: marker via orthology, IEA based on Kcnmb1 (Rno)
- Adk: marker via orthology, IEA based on Adk (Rno)
- Ctsb: implicated via orthology, IEA based on CTSB (Hsa) | marker via orthology, IEA based on Ctsb (Rno)
- Igfbp1: marker via orthology, IEA based on Igfbp1 (Rno)
- Cpb2: marker via orthology, IEA based on CPB2 (Hsa)
- Slc2a1: marker via orthology, IEA based on SLC2A1 (Hsa), Slc2a1 (Rno)
- Cel: marker via orthology, IEA based on Cel (Rno)
- Pln: marker via orthology, IEA based on Pln (Rno)
- Scd1: marker via orthology, IEA based on Scd (Rno)
- Clps: marker via orthology, IEA based on Clps (Rno)
- Ucp2: marker via orthology, IEA based on Ucp2 (Rno)
- Pnpla1: implicated via orthology, IEA based on atgl-1 (Cel)
- Adss1: marker via orthology, IEA based on Adss1 (Rno)
- G6pdx: marker via orthology, IEA based on G6pd (Rno) | implicated via orthology, IEA based on G6PD (Hsa)
- Klk1b22: marker via orthology, IEA based on Klk1 (Rno)
- Ccnd3: marker via orthology, IEA based on Ccnd3 (Rno)
- Insr: implicated via orthology, IEA based on INSR (Hsa), InR (Dme), Insr (Rno), daf-2 (Cel) | marker via orthology, IEA based on Insr (Rno)
- Slc9a3: implicated via orthology, IEA based on Slc9a3 (Rno)
- Il2 (interleukin 2): marker via orthology, IEA based on Il2 (Rno)
- Hprt1: marker via orthology, IEA based on Hprt1 (Rno)
- Vdr: implicated via orthology, IEA based on VDR (Hsa)
- Nat2: implicated via orthology, IEA based on NAT2 (Hsa)
- Nat1: implicated via orthology, IEA based on NAT2 (Hsa)
- Ace (angiotensin I converting enzyme): marker via orthology, IEA based on Ace (Rno)
- Gstt1: implicated via orthology, IEA based on GSTT1 (Hsa)
- Igf2: implicated via orthology, IEA based on IGF2 (Hsa) | marker via orthology, IEA based on Igf2 (Rno)
- Fcgbpl1 (Fc fragment of IgG binding protein like 1): marker via orthology, IEA based on Fcgbpl1 (Rno)
- Slc22a2: marker via orthology, IEA based on Slc22a2 (Rno)
- Vegfa: marker via orthology, IEA based on Vegfa (Rno)
- Trf: marker via orthology, IEA based on Tf (Rno)
- Gck: implicated via orthology, IEA based on GCK (Hsa), Gck (Rno)
- Defb1: marker via orthology, IEA based on Defb1 (Rno)
- Mmp3: marker via orthology, IEA based on MMP3 (Hsa)
- Nppb: marker via orthology, IEA based on Nppb (Rno); IEA based on NPPB (Hsa)
- Ntrk2: marker via orthology, IEA based on Ntrk2 (Rno)
- Lipc: marker via orthology, IEA based on Lipc (Rno)
- Cyp2c38 (cytochrome P450, family 2, subfamily c, polypeptide 38): implicated via orthology, IEA based on CYP2C9 (Hsa)
- Acmsd: implicated via orthology, IEA based on Acmsd (Rno)
- Ptpru (protein tyrosine phosphatase receptor type U): marker via orthology, IEA based on Ptpru (Rno)
- Apoc2l: marker via orthology, IEA based on APOC2 (Hsa)
- Il6: implicated via orthology, IEA based on IL6 (Hsa), Il6 (Rno); IEA based on IL6 (Hsa)
- Apoc2: marker via orthology, IEA based on APOC2 (Hsa)
- Cxcl12: marker via orthology, IEA based on Cxcl12 (Rno)
- Slc38a2 (solute carrier family 38, member 2): marker via orthology, IEA based on Slc38a2 (Rno)
- Slc9a1: implicated via orthology, IEA based on Slc9a1 (Rno)
- Atp4b: marker via orthology, IEA based on Atp4b (Rno)
- Ghrhr: marker via orthology, IEA based on Ghrhr (Rno)
- Serpine1: implicated via orthology, IEA based on Serpine1 (Rno)
- Aldob: marker via orthology, IEA based on Aldob (Rno)
- Pde3a: marker via orthology, IEA based on Pde3a (Rno)
- Dll4: marker via orthology, IEA based on Dll4 (Rno)
- Sstr5: marker via orthology, IEA based on Sstr5 (Rno)
- Calca: marker via orthology, IEA based on Calca (Rno)
- Klk1b8: marker via orthology, IEA based on Klk1 (Rno)
- Serpinf1: marker via orthology, IEA based on Serpinf1 (Rno)
- Abat: implicated via orthology, IEA based on Abat (Rno)
- Cybb: marker via orthology, IEA based on Cybb (Rno)
- Hcn2: marker via orthology, IEA based on Hcn2 (Rno)
- Adipoq: marker via orthology, IEA based on Adipoq (Rno)
- Cftr: implicated via orthology, IEA based on cftr (Dre)
- Foxo1: implicated via orthology, IEA based on daf-16 (Cel)
- Hcn3: marker via orthology, IEA based on Hcn3 (Rno)
- Bglap3: marker via orthology, IEA based on Bglap (Rno)
- Ager: marker via orthology, IEA based on Ager (Rno); IEA based on AGER (Hsa)
- Hmgcl (3-hydroxy-3-methylglutaryl-Coenzyme A lyase): marker via orthology, IEA based on Hmgcl (Rno)
- Hnf4a: marker via orthology, IEA based on Hnf4a (Rno)
- Il4 (interleukin 4): marker via orthology, IEA based on Il4 (Rno)
- Slc19a2: implicated via orthology, IEA based on SLC19A2 (Hsa)
- Adra1a (adrenergic receptor, alpha 1a): marker via orthology, IEA based on Adra1a (Rno)
- Slc28a2: implicated via orthology, IEA based on Slc28a2 (Rno)
- Stat1 (signal transducer and activator of transcription 1): implicated via orthology, IEA based on Stat1 (Rno)
- Mas1: marker via orthology, IEA based on Mas1 (Rno)
- Nampt: marker via orthology, IEA based on Nampt (Rno)
- Klk1b1: marker via orthology, IEA based on Klk1 (Rno)
- Srd5a2: marker via orthology, IEA based on Srd5a2 (Rno)
- Cyp2c39: implicated via orthology, IEA based on CYP2C9 (Hsa)
- Pcsk1 (proprotein convertase subtilisin/kexin type 1): marker via orthology, IEA based on Pcsk1 (Rno)
- Mdm2: marker via orthology, IEA based on Mdm2 (Rno)
- Oprk1: marker via orthology, IEA based on Oprk1 (Rno)
- Ccnt1: marker via orthology, IEA based on Ccnt1 (Rno)
- Ikbkb: implicated via orthology, IEA based on Ikbkb (Rno)
- Klk1b27: marker via orthology, IEA based on Klk1 (Rno)
- Dhodh: marker via orthology, IEA based on Dhodh (Rno)
- Qdpr (quinoid dihydropteridine reductase): marker via orthology, IEA based on Qdpr (Rno)
- Cyp11b1: implicated via orthology, IEA based on CYP11B2 (Hsa)
- Abcb4: implicated via orthology, IEA based on Abcb4 (Rno)
- Kcna5: marker via orthology, IEA based on Kcna5 (Rno)
- Ppara: implicated, TAS (Tg(Myh6-Ppara)402-2Dpk) PMID:11781357; TAS (Tg(Myh6-Ppara)404-3Dpk) PMID:11781357
- Igf1: marker via orthology, IEA based on IGF1 (Hsa), Igf1 (Rno)
- Trpc1: marker via orthology, IEA based on Trpc1 (Rno)
- Rfx6: implicated via orthology, IEA based on RFX6 (Hsa)
- Crp: implicated via orthology, IEA based on Crp (Rno)
- Sstr3: marker via orthology, IEA based on Sstr3 (Rno)
- Igfbp2: marker via orthology, IEA based on Igfbp2 (Rno)
- Gsr: marker via orthology, IEA based on GSR (Hsa), Gsr (Rno)
- Bglap2: marker via orthology, IEA based on Bglap (Rno)
- mt-Cytb: marker via orthology, IEA based on Mt-cyb (Rno)
- Apoa1: implicated via orthology, IEA based on Apoa1 (Rno)
- Dusp1: marker via orthology, IEA based on Dusp1 (Rno)
- Nfe2l2: marker via orthology, IEA based on Nfe2l2 (Rno)
- Gnat1: marker via orthology, IEA based on Gnat1 (Rno)
- Abcb1b: implicated via orthology, IEA based on Abcb1b (Rno) | marker via orthology, IEA based on Abcb1b (Rno)
- Mt1: marker via orthology, IEA based on Mt1a (Rno)
- Vcam1: marker via orthology, IEA based on Vcam1 (Rno)
- Pnpla3: implicated via orthology, IEA based on atgl-1 (Cel)
- Klk1b4: marker via orthology, IEA based on Klk1 (Rno)
- Muc1: marker via orthology, IEA based on Muc1 (Rno)
- Ogt: implicated via orthology, IEA based on Ogt (Rno), ogt-1 (Cel)
- Casp3: marker via orthology, IEA based on Casp3 (Rno)
- Shbg: marker via orthology, IEA based on SHBG (Hsa)
- Oprm1: implicated via orthology, IEA based on Oprm1 (Rno)
- Mafa: marker via orthology, IEA based on Mafa (Rno)
- Mmp1a: marker via orthology, IEA based on Mmp1 (Rno)
- Cyp27b1: implicated via orthology, IEA based on Cyp27b1 (Rno)
- Npy1r: marker via orthology, IEA based on Npy1r (Rno)
- Ptprd: implicated via orthology, IEA based on PTPRD (Hsa)
- Klk1b26: marker via orthology, IEA based on Klk1 (Rno)
- Ifng: marker via orthology, IEA based on Ifng (Rno)
- Mfn2: marker via orthology, IEA based on Mfn2 (Rno)
- Stat5b: implicated via orthology, IEA based on Stat5b (Rno)
- Adora2a: marker via orthology, IEA based on Adora2a (Rno)
- Uts2r (urotensin 2 receptor): implicated via orthology, IEA based on Uts2r (Rno)
- Gch1: marker via orthology, IEA based on Gch1 (Rno)
- Acp1: implicated via orthology, IEA based on ACP1 (Hsa)
- Ucp3: implicated via orthology, IEA based on UCP3 (Hsa) | marker via orthology, IEA based on Ucp3 (Rno)
- Cat: marker via orthology, IEA based on Cat (Rno)
- Txnrd1: marker via orthology, IEA based on Txnrd1 (Rno)
- Gnat3: marker via orthology, IEA based on Gnat3 (Rno)
- Pklr: marker via orthology, IEA based on Pklr (Rno)
- Hmbs: marker via orthology, IEA based on Hmbs (Rno)
- Angpt2: marker via orthology, IEA based on Angpt2 (Rno)
- Nefm: marker via orthology, IEA based on Nefm (Rno)
- Vldlr: marker via orthology, IEA based on Vldlr (Rno)
- Ptgs2: marker via orthology, IEA based on Ptgs2 (Rno)
- Alas1: marker via orthology, IEA based on Alas1 (Rno)
- Ece1: marker via orthology, IEA based on Ece1 (Rno)
- Gip: marker via orthology, IEA based on Gip (Rno)
- F7: marker via orthology, IEA based on F7 (Hsa), F7 (Rno) | implicated via orthology, IEA based on F7 (Rno)
- Hes5: marker via orthology, IEA based on Hes5 (Rno)
- Ccna2: marker via orthology, IEA based on Ccna2 (Rno)
- Mmp9: marker via orthology, IEA based on Mmp9 (Rno)
- Fuca1: marker via orthology, IEA based on FUCA1 (Hsa)
- Cdkn1a: marker via orthology, IEA based on Cdkn1a (Rno)
- Mmp10 (matrix metallopeptidase 10): marker via orthology, IEA based on MMP10 (Hsa)
- mt-Nd4l: implicated via orthology, IEA based on MT-ND4L (Hsa)
- Gsk3a (glycogen synthase kinase 3 alpha): marker via orthology, IEA based on Gsk3a (Rno)
- Smarca4: marker via orthology, IEA based on Smarca4 (Rno)
- Eno2 (enolase 2, gamma neuronal): marker via orthology, IEA based on Eno2 (Rno)
- Cbr1: marker via orthology, IEA based on Cbr1 (Rno)
- Adcy3: marker via orthology, IEA based on Adcy3 (Rno)
- Klk1b3: marker via orthology, IEA based on Klk1 (Rno)
- Hmox1: marker via orthology, IEA based on Hmox1 (Rno)
- Glul: marker via orthology, IEA based on Glul (Rno)
- Tomm70a: marker via orthology, IEA based on Tomm70 (Rno)
- Mir223: marker via orthology, IEA based on MIR223 (Hsa)
- Klk1b5: marker via orthology, IEA based on Klk1 (Rno)
- Foxo6: implicated via orthology, IEA based on daf-16 (Cel)
- Apoh: marker via orthology, IEA based on APOH (Hsa)
- Slc22a12: marker via orthology, IEA based on Slc22a12 (Rno)
- Plcg1: marker via orthology, IEA based on Plcg1 (Rno)
- Atg7: marker via orthology, IEA based on Atg7 (Rno)
- Cma1: marker via orthology, IEA based on Cma1 (Rno)
- Hif1a: marker via orthology, IEA based on Hif1a (Rno)
- Atp5pd: marker via orthology, IEA based on Atp5pd (Rno)
- Gapdhrt2: marker via orthology, IEA based on Gapdh (Rno)
- Arg1: marker via orthology, IEA based on Arg1 (Rno)
- Galp: marker via orthology, IEA based on Galp (Rno)
- Slc2a2: marker via orthology, IEA based on Slc2a2 (Rno)
- Arg2: marker via orthology, IEA based on Arg2 (Rno)
- Abcc3 (ATP-binding cassette, sub-family C member 3): marker via orthology, IEA based on Abcc3 (Rno)
- Kit: marker via orthology, IEA based on Kit (Rno)
- Jak3: marker via orthology, IEA based on Jak3 (Rno)
- Map3k8: marker via orthology, IEA based on Map3k8 (Rno)
- Acsl6: marker via orthology, IEA based on Acsl6 (Rno)
- Drd2: marker via orthology, IEA based on Drd2 (Rno)
- Hmgcs2: marker via orthology, IEA based on Hmgcs2 (Rno)
